TG(20:1(11Z)/18:1(11Z)/20:1(11Z))
Homo sapiens, Harmonizome dataset HMDB Metabolites of Enzymes

Link: http://www.hmdb.ca/metabolites/HMDB50471
Set type: metabolite
Association: protein-metabolite associations by manual literature curation
Measurement: association by literature curation

Genes (34):
APOA1, APOA4, APOA5, APOB, APOC3, APOE, CD36, CEL, CES1, CETP, CPT1A, CPT1B, CPT2, DGAT1, DGAT2, LIPA, LIPC, LIPE, LIPF, LIPG, LPL, MGLL, MOGAT1, MOGAT2, MOGAT3,
MTTP, P4HB, PLB1, PNLIP, PNLIPRP1, PNLIPRP2, PNPLA3, PNPLA4, SLC27A1
